Organism: Homo sapiens
Source: miEAA, NPInter mature

microRNAs (5):
hsa-miR-23b-3p, hsa-miR-23c, hsa-miR-130a-3p, hsa-miR-708-3p, hsa-miR-23a-3p

microRNA set: TECPR1
